Organism: Homo sapiens
Source: miEAA, miRTarBase mature

microRNAs (10):
hsa-miR-142-3p, hsa-miR-21-5p, hsa-miR-30a-5p, hsa-miR-3163, hsa-miR-340-5p, hsa-miR-3613-3p, hsa-miR-548c-3p, hsa-miR-5701, hsa-miR-6882-5p, hsa-miR-7-5p

microRNA set: SKP2
